microRNA set: LOC388692
Species: Homo sapiens
Database: miEAA, NPInter mature

microRNAs (6):
hsa-miR-1306-3p, hsa-miR-423-5p, hsa-miR-30e-3p, hsa-miR-31-5p, hsa-miR-30d-3p, hsa-miR-30b-3p
